Organism: Mus musculus
Source: Mouse Genome Informatics, Mammalian Phenotype annotations of single-gene genotypes

Genes whose perturbation gives this phenotype (1):
- Eh (hairy ears): Eh/Eh<+>

Phenotype: excessive hair
greater amount of body hair compared to controls
Identifier: MP:0000412
Synonyms: hypertrichosis
Parent terms: is a abnormal hair growth
Child terms with annotated genes: hairy ears (1)
